Disease: Brody myopathy
Species: Homo sapiens
Database: GenCC gene-disease validity submissions
Identifier: MONDO:0010977

Genes (1):
- ATP2A1 (ATPase sarcoplasmic/endoplasmic reticulum Ca2+ transporting 1): strong (autosomal recessive, Ambry Genetics); strong (autosomal recessive, Genomics England PanelApp); strong (autosomal recessive, Labcorp Genetics (formerly Invitae)) PMID:1000181 PMID:8841193; supportive (autosomal dominant, Orphanet) PMID:10914677; 1 more
